# hyp7 syncytium

Organism: Pristionchus pacificus
Source: WormBase anatomy annotations

entire syncytium of hyp7

Genes expressed here (1):
- Ppa-obi-1: WBPaper00045871

Identifier: WBbt:0005734
Parent terms: is a independent continuant; is a hypodermal cell; is a syncytium
